Phenotype: resistance to chemicals: decreased (rhodamine 123)
Species: Saccharomyces cerevisiae S288C
Database: Saccharomyces Genome Database phenotype annotations
Parent terms: is a resistance to chemicals: decreased

Genes whose perturbation gives this phenotype (1):
- PDR5 (ATP-binding cassette multidrug transporter PDR5): reduction of function, classical genetics PMID:18356296; reduction of function, classical genetics, YPD PMID:18356296
